# McLeod syndrome

Organism: Homo sapiens
Source: Alliance of Genome Resources disease annotations
Evidence codes: IAGP association of genotype and phenotype

A neuroacanthocytosis characterized by absence of red blood cell Kx antigen, weak expression of Kell red blood cell antigens, acanthocytosis, compensated hemolysis, and involuntary movements that has material basis in mutation in XK on chromosome Xp21.1.

Associated genes (1):
- XK (X-linked Kx blood group antigen, Kell and VPS13A binding protein): implicated, IAGP

Identifier: DOID:0112107
Synonyms: MCLDS; McLeod neuroacanthocytosis syndrome; McLeod phenotype; McLeod syndrome with chronic granulomatous disease; McLeod syndrome with or without chronic granulomatous disease; Neuroacanthocytosis, McLeod Type
Parent terms: is a X-linked monogenic disease; is a neuroacanthocytosis
